Organism: Macaca mulatta
Source: Gene Ontology annotations
Aspect: biological process
Evidence codes: IEA electronic annotation

Genes annotated directly (3):
- DNMT1 (DNA methyltransferase 1): involved in, IEA
- UHRF1 (ubiquitin like with PHD and ring finger domains 1): involved in, IEA
- HLTF (helicase like transcription factor): involved in, IEA

GO term: chromosomal DNA methylation maintenance following DNA replication
The process that maintains methylated cytosine in newly synthesized DNA following DNA replication. After the establishment of novel DNA methylation marks, the newly created patterns must be faithfully transmitted by maintenance DNA methyltransferases during cell division.
Identifier: GO:0141119
Synonyms: DNA methylation maintenance following cell division; DNA methylation maintenance following DNA replication; genome methylation maintenance following DNA replication
Parent terms: is a chromatin organization
